Compound: N-Hydroxy-benzenebutanamide
Species: Homo sapiens
Database: Probes & Drugs

Targets (8):
- HDAC8 (histone deacetylase 8): biochemical pActivity 5.56
- HDAC2 (histone deacetylase 2): biochemical pActivity 6.3
- HDAC6 (histone deacetylase 6): biochemical pActivity 6.56
- HDAC3 (histone deacetylase 3): biochemical pActivity 5.74
- ALOX5 (arachidonate 5-lipoxygenase): cellular pActivity 4.57
- HDAC5 (histone deacetylase 5): biochemical pActivity 4.7
- ALOX15 (arachidonate 15-lipoxygenase): biochemical pActivity 4.82
- HDAC1 (histone deacetylase 1): biochemical pActivity 6.38
